# pin1

Organism: Homo sapiens
Source: Harmonizome dataset GeneRIF Biological Term Annotations
Set type: biological term
Association: gene-biological term associations from literature-supported statements describing functions of genes
Measurement: association by literature curation

peptidylprolyl cis/trans isomerase, NIMA-interacting 1. Peptidyl-prolyl cis/trans isomerases (PPIases) catalyze the cis/trans isomerization of peptidyl-prolyl peptide bonds. This gene encodes one of the PPIases, which specifically binds to phosphorylated ser/thr-pro motifs to catalytically regulate the post-phosphorylation conformation of its substrates. The conformational regulation catalyzed by this PPIase has a profound impact on key proteins involved in the regulation of cell growth, genotoxic and other stress responses, the immune response, induction and maintenance of pluripotency, germ cell development, neuronal differentiation, and survival. This enzyme also plays a key role in the pathogenesis of Alzheimer's disease and many cancers. Multiple alternatively spliced transcript variants have been found for this gene.[provided by RefSeq, Jun 2011] (NCBI Entrez Gene Database, 5300)

Genes (97):
- FOS (Fos proto-oncogene, AP-1 transcription factor subunit)
- NFKB1 (nuclear factor kappa B subunit 1)
- CDK10 (cyclin dependent kinase 10)
- PTPA (protein phosphatase 2 phosphatase activator)
- AR (androgen receptor)
- VEGFC (vascular endothelial growth factor C)
- NEFH (neurofilament heavy chain)
- CDK1 (cyclin dependent kinase 1)
- CRTC2 (CREB regulated transcription coactivator 2)
- PTEN (phosphatase and tensin homolog)
- MAPK8 (mitogen-activated protein kinase 8)
- CDK2 (cyclin dependent kinase 2)
- CDKN1A (cyclin dependent kinase inhibitor 1A)
- PPARG (peroxisome proliferator activated receptor gamma)
- NR4A2 (nuclear receptor subfamily 4 group A member 2)
- FADD (Fas associated via death domain)
- CDKN1B (cyclin dependent kinase inhibitor 1B)
- PCIF1 (phosphorylated CTD interacting factor 1)
- RB1 (RB transcriptional corepressor 1)
- MAPT (microtubule associated protein tau)
- STIL (STIL centriolar assembly protein)
- MAP1LC3A (microtubule associated protein 1 light chain 3 alpha)
- NR5A1 (nuclear receptor subfamily 5 group A member 1)
- NANOG (Nanog homeobox)
- IGF1 (insulin like growth factor 1)
- ELAVL1 (ELAV like RNA binding protein 1)
- RUNX3 (RUNX family transcription factor 3)
- KLF10 (KLF transcription factor 10)
- CTNNB1 (catenin beta 1)
- NR4A3 (nuclear receptor subfamily 4 group A member 3)
- GSK3B (glycogen synthase kinase 3 beta)
- CXCL8 (C-X-C motif chemokine ligand 8)
- BIRC5 (baculoviral IAP repeat containing 5)
- TP73 (tumor protein p73)
- DAXX (death domain associated protein)
- PTK2 (protein tyrosine kinase 2)
- ESR1 (estrogen receptor 1)
- AATF (apoptosis antagonizing transcription factor)
- CDK5 (cyclin dependent kinase 5)
- SULT4A1 (sulfotransferase family 4A member 1)
- MAPK3 (mitogen-activated protein kinase 3)
- NCOR2 (nuclear receptor corepressor 2)
- SEPTIN9 (septin 9)
- ERBB2 (erb-b2 receptor tyrosine kinase 2)
- MYC (MYC proto-oncogene, bHLH transcription factor)
- PPP1R13L (protein phosphatase 1 regulatory subunit 13 like)
- BCL2 (BCL2 apoptosis regulator)
- SENP1 (SUMO specific peptidase 1)
- BTG2 (BTG anti-proliferation factor 2)
- JUN (Jun proto-oncogene, AP-1 transcription factor subunit)
- AURKA (aurora kinase A)
- HNRNPD (heterogeneous nuclear ribonucleoprotein D)
- MDM2 (MDM2 proto-oncogene)
- MIR296 (microRNA 296)
- NEK6 (NIMA related kinase 6)
- MAPK1 (mitogen-activated protein kinase 1)
- PPP1R2 (protein phosphatase 1 regulatory inhibitor subunit 2)
- TGFBI (transforming growth factor beta induced)
- SUPT5H (SPT5 homolog, DSIF elongation factor subunit)
- HIPK2 (homeodomain interacting protein kinase 2)
- E2F1 (E2F transcription factor 1)
- CHEK2 (checkpoint kinase 2)
- HIF1A (hypoxia inducible factor 1 subunit alpha)
- PIN1 (peptidylprolyl cis/trans isomerase, NIMA-interacting 1)
- MCL1 (MCL1 apoptosis regulator, BCL2 family member)
- SMURF2 (SMAD specific E3 ubiquitin protein ligase 2)
- CSNK2A1 (casein kinase 2 alpha 1)
- HTT (huntingtin)
- IRS1 (insulin receptor substrate 1)
- TP53 (tumor protein p53)
- APP (amyloid beta precursor protein)
- SMAD2 (SMAD family member 2)
- APOE (apolipoprotein E)
- MEN1 (menin 1)
- APOBEC3G (apolipoprotein B mRNA editing enzyme catalytic subunit 3G)
- FBXW7 (F-box and WD repeat domain containing 7)
- PRDX1 (peroxiredoxin 1)
- CCND1 (cyclin D1)
- AXIN1 (axin 1)
- PML (PML nuclear body scaffold)
- TARDBP (TAR DNA binding protein)
- ARHGAP8 (Rho GTPase activating protein 8)
- FOXO4 (forkhead box O4)
- SMAD3 (SMAD family member 3)
- PRKX (protein kinase cAMP-dependent X-linked catalytic subunit)
- NR4A1 (nuclear receptor subfamily 4 group A member 1)
- NCOA3 (nuclear receptor coactivator 3)
- MAP2K1 (mitogen-activated protein kinase kinase 1)
- BORA (BORA aurora kinase A activator)
- PLK1 (polo like kinase 1)
- DAPK1 (death associated protein kinase 1)
- APC (APC regulator of Wnt signaling pathway)
- NOTCH1 (notch receptor 1)
- HFE (homeostatic iron regulator)
- SLBP (stem-loop histone mRNA binding protein)
- HSF1 (heat shock transcription factor 1)
- PTPN12 (protein tyrosine phosphatase non-receptor type 12)
